GO term: tumor necrosis factor receptor superfamily complex
Species: Rattus norvegicus
Database: Gene Ontology annotations
Description: A receptor complex that contains one or more members of the tumor necrosis factor (TNF) receptor superfamily.
Identifier: GO:0002947
Parent terms: is a signaling receptor complex
Aspect: cellular component
Evidence codes: IBA biological aspect of ancestor; IEA electronic annotation; ISO sequence orthology

Genes annotated directly (4):
- Lta (lymphotoxin alpha): part of, IEA; ISO
- Tnfsf14 (TNF superfamily member 14): part of, IEA; ISO
- Tradd (TNFRSF1A-associated via death domain): part of, IBA; ISO
- Traf2 (Tnf receptor-associated factor 2): part of, IEA; ISO

Genes annotated directly: part of, ISO (4):
- Tnfrsf14 (TNF receptor superfamily member 14)
- Tnfrsf1a (TNF receptor superfamily member 1A)
- Ltb (lymphotoxin beta)
- Ltbr (lymphotoxin beta receptor)
